Organism: Homo sapiens
Source: DSigDB
Evidence: approved drug, ChEMBL activity

Targets (10):
- CYP2D6 (cytochrome P450 family 2 subfamily D member 6 (gene/pseudogene))
- CYP1A2 (cytochrome P450 family 1 subfamily A member 2)
- TDP1 (tyrosyl-DNA phosphodiesterase 1)
- RXRA (retinoid X receptor alpha): Potency 12589.3 nM
- CYP2C19 (cytochrome P450 family 2 subfamily C member 19)
- AR (androgen receptor): Potency 1.6 nM
- ESR1 (estrogen receptor 1): Potency 12589.3 nM
- NR3C1 (nuclear receptor subfamily 3 group C member 1): Potency 7079.5 nM
- RORC (RAR related orphan receptor C): Potency 26603.2 nM
- CYP3A4 (cytochrome P450 family 3 subfamily A member 4)

Compound: testosterone
